Gene list: kidney degeneration
Species: Mus musculus (genes given as human orthologs)
Database: Harmonizome dataset MPO Gene-Phenotype Associations
Description: a retrogressive impairment of function or destruction of either or both of the two excretory organs that filter wastes (especially urea) from the blood and excrete them and water in urine (Mammalian Phenotype Ontology, MP_0009641)
Link: http://www.informatics.jax.org/searches/Phat.cgi?id=MP:0009641
Set type: phenotype
Association: gene-phenotype associations from phenotyping studies of knockout mice
Measurement: association by various assays depending on phenotype

Genes (37):
APRT, BCL2, BCR, CD151, CRIM1, DNASE1, FAH, GLIS2, GSTZ1, HELLS, HMOX1, HSD17B2, ITGB3, KIF26B, MPV17, MTSS1, MXI1, NOS3, PIKFYVE, PKHD1, PTGIS, PTGS2, RRM2B, SALL1, SDC4,
SLC47A1, SLC7A9, SMAD3, SPP1, SPTA1, SPTB, TGFB1, TLR4, TNS1, TREX1, UMOD, VAMP8
